Organism: Mus musculus
Source: MSigDB 2026.2.Mm, GO biological process

Members (475):
Abcc8, Abce1, Acin1, Actn2, Acvr1c, Adamts15, Adamts5, Add1, Add2, Add3, Adgrb3, Adgrg1, Adrb2, Afg2b, Aifm1, Akap5, Akap8l, Ankzf1, Apaf1, Apc, Apc2, Aqp2, Arf6, Arhgef1, Arhgef2,
Arid1a, Arid2, Arpc2, Ascc2, Ascc3, Asph, Atad2, Atad2b, Atg12, Atg14, Atg5, Atp2a2, Atp6v0a1, Atp6v0a2, Atp6v0a4, Atr, Atxn7, Aurka, Aurkb, Avil, Bax, Bbof1, Becn1, Bin1, Blcap,
Bloodlinc, Blvra, Bmerb1, Bnip3, Bok, C1qa, C1qb, C1qc, C1ql1, C3, Calcoco2, Calm1, Calm2, Calm3, Camsap1, Camsap2, Camsap3, Capg, Capza1, Capza1b, Capza2, Capza3, Capzb, Carmil1, Carmil2,
Casp3, Ccdc66, Ccdc88c, Cck, Ccn2, Ccsap, Cd24a, Cd47, Cdc25a, Cdk1, Cdk5, Cdk5rap3, Cebpg, Cfl1, Cfl2, Chek1, Chka, Chmp1a, Chmp1b, Chmp2a, Chmp2b, Chmp3, Chmp4c, Chmp5, Chmp6,
Chmp7, Cib1, Cidea, Ckap2, Ckap2l, Clasp1, Clasp2, Clec16a, Cln3, Cltc, Cma1, Col6a1, Cracd, Cst3, Cstpp1, Ctsg, Ctss, Cttn, Cul5, Cx3cr1, Cylc2, Dctn1, Ddit4, Ddr1, Ddr2,
Ddrgk1, Dedd2, Denr, Dffa, Dffb, Diaph3, Dicer1, Dnajc17, Dnajc6, Dnase1l3, Dnase2a, Dnase2b, Dnm1, Dpp4, Dstn, Dusp3, Dyrk3, Ehbp1l1, Eif2d, Eif4e2, Elac1, Elp6, Eml4, Endog, Eng,
Epg5, Epha4, Eps8, Ern2, Etf1, Ets1, Evl, Exoc8, Exog, F2rl1, Faf2, Fap, Fer, Fgf13, Fgfr4, Fignl1, Firrm, Flii, Flot1, Foxl2, Fscn1, Fyco1, Gabarap, Gabarapl1, Gabarapl2,
Gak, Gas2l1, Gas2l2, Gata5, Gbf1, Gcn1, Gdpd2, Gfm2, Gigyf2, Golga2, Gper1, Grwd1, Gsn, Gspt1, Gspt2, Gtpbp2, Gtpbp6, H2ac25, H2bc1, Hbs1l, Hdac6, Hdgfl3, Hemk1, Hnf1a, Hpn,
Hsf1, Hspa2, Hspa8, Htr1a, Htt, Igf1r, Igfbp3, Igtp, Il1b, Il6, Insr, Iqsec1, Irak3, Irgm1, Irgm2, Itgam, Itgb1, Jmjd4, Kat5, Katnb1, Kcnk13, Kdm4a, Kif18a, Kif18b, Kif19a,
Kif21a, Kif24, Kif2b, Kif2c, Kif5b, Kif9, Klc1, Klhdc10, Klk4, Lamc1, Lamp2, Lcp1, Lima1, Lmod1, Lmod2, Lmod3, Lrrc49, Ltn1, Map1a, Map1b, Map1lc3a, Map1lc3b, Map1s, Map2, Map4,
Map4k4, Map6d1, Mapre2, Mark4, Mcoln1, Mcts1, Meltf, Mfsd8, Mical1, Mical2, Mical3, Mid1, Mid1ip1, Mmp13, Mmp2, Mmp20, Mmp9, Mpo, Mrpl58, Mrrf, Mtif2, Mtif3, Mtpn, Mtres1, Mtrf1,
Mtrf1l, Mtrfr, Myc, Mylk3, Napa, Napb, Nav3, Nckap5, Nckap5l, Ndel1, Nedd1, Nedd9, Nemf, Nemp1, Nes, Ngef, Nme1, Nmnat1, Noxo1, Nrg1, Nsf, Oga, Ogfod1, Otud3, Padi4,
Pafah1b1, Pak4, Pbxip1, Pdpn, Pdxp, Pelo, Per2, Pex10, Pex12, Pex14, Pex2, Pex5, Phf23, Pif1, Pik3c3, Pik3ca, Pik3r1, Pik3r4, Plaat1, Plaat3, Plau, Plaur, Plek, Plek2, Plekhh2,
Plg, Plin2, Plin3, Plk1, Plk3, Plxnc1, Pnpla2, Ppp1ca, Ppp1r10, Ppp1r9b, Prickle1, Prkaa1, Prkaa2, Prr3, Ptrh1, Pym1, Rab10, Rac1, Rac2, Rack1, Rchy1, Rdx, Reck, Rhoa, Rhou,
Rnf10, Rnf14, Rnf25, Rp1, Rpl23, Rrp7a, Rsph6a, Rubcn, Rubcnl, Sarm1, Saysd1, Scaf4, Scaf8, Scin, Sema5a, Septin7, Setx, Sgk1, Sh3bp1, Sh3gl1, Sh3pxd2b, Sharpin, Shfl, Shisa5, Shroom2,
Skic2, Skic3, Skic8, Smad7, Smarca4, Smarcb1, Smarcc1, Smarcc2, Smarcd1, Smarcd2, Smarcd3, Smarce1, Smcr8, Smn1, Snai2, Snap29, Snapin, Snx14, Spast, Specc1l, Spef1, Ssrp1, Stat3, Stmn1, Stmn2,
Stmn3, Stmn4, Stmnd1, Ston1, Stx17, Stx1a, Stx5a, Supt16, Svil, Swap70, Synj1, Taok1, Tbc1d25, Tcf25, Tecpr1, Tfip11, Tgfb2, Tgfb3, Tgfbr1, Timp3, Tmem39a, Tmod1, Tmod2, Tmod3, Tmod4,
Tnf, Tnp1, Tom1, Top2a, Tpgs1, Tpgs2, Tpm1, Tpx2, Traf2, Trem2, Trim21, Trim54, Trim58, Trip4, Trnt1, Trpv4, Ttbk2, Ttll1, Twf1, Twf2, Ubqln1, Ubqln4, Ufl1, Ufsp2, Upf1,
Usp10, Usp21, Uvrag, Vamp8, Vangl2, Vcp, Vil1, Vill, Vmp1, Vps16, Vps33a, Vps39, Vps4a, Vps4b, Vps54, Vrk1, Wdr1, Wdr47, Wdr72, Wee1, Wnk1, Xkr8, Zfand1, Zfp598, Zmpste24

Set: GOBP_CELLULAR_COMPONENT_DISASSEMBLY
cellular component disassembly
Exact source: GO:0022411
